Organism: Homo sapiens
Source: Enrichr library Virus-Host PPI P-HIPSTer 2020
Set type: human proteins that interact, or are predicted to interact, with a virus or viral protein
Resource: http://phipster.org/

Genes (44):
UBC, FBLN7, CFHR5, FN1, CD8A, VCAM1, CSMD2, ICAM1, SRC, SVEP1, NPM1, CFH, SFN, STAT1, TAPBP, SEZ6L2, YWHAG, GRB2, CSMD1, CD55, BAG3, CSNK2A1, C4BPB, CSMD3, SRPX,
YWHAB, EP300, CDK2, CFHR4, GSK3B, SUSD4, CFHR3, YWHAQ, C2, BRCA1, SELP, ATM, CD46, YWHAH, CFHR2, CFHR1, STAT3, YWHAE, YWHAZ

Set: Echovirus E32 VP1
